microRNA set: GGGACCU
Species: Homo sapiens
Database: miEAA, miRBase Seed family mature

microRNAs (1):
- hsa-miR-3649
